Organism: Candida parapsilosis CDC317
Source: Gene Ontology annotations
Aspect: biological process
Evidence codes: IEA electronic annotation

Genes annotated directly (1):
- MSK1 (lysine--tRNA ligase): acts upstream of or within, IEA

GO term: lysyl-tRNA aminoacylation
The process of coupling lysine to lysyl-tRNA, catalyzed by lysyl-tRNA synthetase. The lysyl-tRNA synthetase is a class-II synthetase. The activated amino acid is transferred to the 3'-OH group of a lysine-accetping tRNA.
Identifier: GO:0006430
Parent terms: is a tRNA aminoacylation for protein translation
